Organism: Xenopus tropicalis
Source: Alliance of Genome Resources disease annotations
Evidence codes: IEA electronic annotation

Associated genes (1):
- mims1 (mitochondrial inner membrane scaffold 1): implicated via orthology, IEA based on MIMS1 (Hsa)

Disease: spondyloepimetaphyseal dysplasia with tracheal stenosis and ectodermal dysplasia
A spondyloepimetaphyseal dysplasia characterized by short stature, a general delay in bone maturation and epiphyseal ossification, and features suggestive of ectodermal dysplasia, including conical teeth and/or early tooth decay and sparse hair, that has material basis in homozygous or compound heterozygous mutation in the MIMS1 gene on chromosome 18p11.
Identifier: DOID:0070824
Synonyms: SEMDTSED
Parent terms: is a autosomal recessive disease; is a spondyloepimetaphyseal dysplasia; is a ectodermal dysplasia; is a tracheal stenosis
